Nkx1-2
Mus musculus, miEAA, miRTarBase mature

microRNAs (3):
mmu-miR-362-3p, mmu-miR-466i-3p, mmu-miR-329-3p
